GO term: nucleolar ribonuclease P complex
Species: Sus scrofa
Database: Gene Ontology annotations
Description: A ribonuclease P complex located in the nucleolus of a eukaryotic cell, where it catalyzes the 5' endonucleolytic cleavage of precursor tRNAs to yield mature tRNAs. Eukaryotic nucleolar ribonuclease P complexes generally contain a single RNA molecule that is necessary but not sufficient for catalysis, and several protein molecules.
Identifier: GO:0005655
Synonyms: nucleolar RNase P complex
Parent terms: is a multimeric ribonuclease P complex; is a nuclear protein-containing complex; part of nucleolus
Aspect: cellular component
Evidence codes: IBA biological aspect of ancestor; IEA electronic annotation

Genes annotated directly (2):
- POP1 (POP1 homolog, ribonuclease P/MRP subunit): part of, IEA; IBA
- RPP30 (ribonuclease P/MRP subunit p30): part of, IBA; IEA

Genes annotated directly: part of, IEA (6):
POP5, RPP21, RPP25, RPP38, POP7, POP4
